Regulator: EGR1 (early growth response 1)
Organism: Homo sapiens
Source: RegNetwork (part 1 of 2)

Targets (3852):
AAMDC, AAMP, AANAT, ABCA2, ABCA5, ABCB1, ABCB10, ABCB4, ABCD3, ABHD14A, ABHD14A-ACY1, ABHD14B, ABHD15, ABHD17C, ABI2, ABITRAM, ABLIM2, ABR, ABRACL, ACACA, ACAD8, ACAD9, ACADM, ACADVL, ACAP3,
ACBD6, ACCS, ACD, ACE, ACHE, ACIN1, ACO1, ACO2, ACP2, ACSL4, ACSL5, ACTA1, ACTB, ACTG1, ACTG1P20, ACTL6B, ACTN2, ACTR10, ACTR2, ACVR2B-AS1, ADAD2, ADAM17, ADAMTS13, ADAMTS3, ADAMTS7,
ADAMTSL4, ADAMTSL5, ADAR, ADARB1, ADCY5, ADCY8, ADD1, ADD3, ADD3-AS1, ADGB, ADIPOR2, ADIRF, ADO, ADORA1, ADPRS, ADRA1D, ADRM1, ADSS1, ADSS2, AEBP2, AFAP1L2, AFDN, AFDN-DT, AFF4, AFG3L2,
AGA, AGAP1, AGAP2, AGAP3, AGFG2, AGO1, AGO2, AGO3, AGPAT1, AGPAT3, AGT, AGTPBP1, AGTRAP, AHCYL1, AIFM3, AIG1, AK2, AKAP12, AKIRIN2, AKR1A1, AKR1B1, AKR1C1, AKR1C3, AKR7A2, AKT1,
AKT2, ALDH18A1, ALDH1A2, ALDH3A2, ALDH5A1, ALDOC, ALG11, ALG2, ALG6, ALKBH3, ALKBH4, ALKBH6, ALOX5, ALPL, AMDHD2, AMOTL1, AMZ1, AMZ2, AMZ2P1, ANAPC13, ANGEL1, ANGPTL4, ANKEF1, ANKH, ANKHD1,
ANKHD1-EIF4EBP3, ANKMY1, ANKMY2, ANKRD1, ANKRD12, ANKRD13B, ANKRD26, ANKRD28, ANKRD30BL, ANKRD37, ANKRD39, ANKRD42, ANKRD50, ANKRD54, ANKRD63, ANKS1A, ANKS1B, ANKS6, ANXA3, ANXA5, AOC3, AP1G1, AP1G2, AP2A2, AP2B1,
AP2M1, AP3S1, AP5B1, APBB1, APC2, API5, APLP2, APOA1, APOBEC3B, APOC1, APOC2, APOE, APOH, APOM, APPBP2, APRT, AR, ARAP2, ARC, AREG, ARF3, ARF5, ARFGAP2, ARFGAP3, ARHGAP12,
ARHGAP29, ARHGAP33, ARHGAP45, ARHGEF1, ARHGEF10, ARHGEF11, ARHGEF2, ARHGEF25, ARHGEF26, ARHGEF26-AS1, ARHGEF35, ARHGEF7, ARID3B, ARID4B, ARIH1, ARL1, ARL2, ARL2-SNX15, ARL3, ARL4C, ARL5B, ARL6IP6, ARL8B, ARMC10, ARMC5,
ARMC6, ARMC7, ARMH4, ARPC1A, ARPC1B, ARPC3, ARPC4, ARPC4-TTLL3, ARPC5, ARPC5L, ARPP21, ARRB1, ARRDC1, ARRDC1-AS1, ARRDC2, ARRDC4, ARVCF, ARX, ASB1, ASB13, ASGR2, ASMTL, ASPDH, ASPNAT, ASPSCR1,
ASTL, ASXL2, ATAD2, ATE1, ATF1, ATF3, ATG12, ATG3, ATG4B, ATL1, ATMIN, ATOSB, ATP11B, ATP13A2, ATP1A1, ATP2A2, ATP2B1-AS1, ATP5F1D, ATP5MC3, ATP5ME, ATP5MK, ATP5PF, ATP6V0A1, ATP6V0A2, ATP6V0B,
ATP6V0D1, ATP6V1C1, ATP6V1F, ATP7B, ATP8A2, ATPAF1, ATR, ATRN, ATXN2L, ATXN7L3, AUH, AUNIP, AVPI1, AXIN1, B3GALNT2, B3GALT4, B3GALT6, B3GNT4, B4GALT1, B4GALT2, B4GALT3, B4GALT5, BABAM2, BABAM2-AS1, BACH2,
BAD, BAG5, BAG6, BAHD1, BAIAP2, BAIAP2-DT, BAIAP3, BATF, BAX, BAZ2B, BBLN, BCAP29, BCAR1, BCAR3, BCAS1, BCAS4, BCDIN3D, BCKDK, BCL2, BCL6, BCL7B, BCL7C, BCOR, BEX4, BHLHE40,
BICD1, BICD2, BICDL1, BIRC6, BLMH, BLOC1S3, BLOC1S4, BLOC1S5, BLOC1S5-TXNDC5, BLTP3B, BLVRB, BMI1, BMPR2, BMS1P4, BNIP2, BOK, BOK-AS1, BORA, BORCS8, BORCS8-MEF2B, BPNT2, BPTF, BRAF, BRCA1, BRCC3,
BRD1, BRD2, BRICD5, BRK1, BRME1, BRPF3, BRWD1, BRWD1-AS1, BSG, BSN, BTAF1, BTBD1, BTBD19, BTBD2, BTBD6, BTBD7, BTBD9, BTF3L4, BTG2, BTG2-DT, BZW1, BZW2, C10orf53, C10orf95, C11orf68,
C11orf71, C12orf75, C14orf119, C14orf39, C16orf54, C18orf21, C19orf25, C19orf53, C19orf73, C1GALT1C1, C1orf116, C1orf159, C1orf216, C1orf35, C1orf50, C1QL4, C1R, C2, C21orf58, C21orf91, C2CD2, C2CD3, C2orf15, C2orf42, C2orf81,
C3, C5orf24, C6orf120, C6orf132, C6orf47, C8G, C9orf43, C9orf72, CA11, CA5A, CA5BP1, CACNA1G, CACNA1G-AS1, CACNA1H, CACNA2D4, CACNB3, CACNG4, CACUL1, CAD, CAHM, CALCOCO2, CALM1, CALML3, CALML5, CALY,
CAMK2B, CAMK2G, CAMK2N2, CAMSAP1, CAMSAP2, CAMTA1, CAMTA2, CAND1, CAPN7, CAPS, CAPZA2, CAPZB, CARD19, CARM1, CARNMT1, CARS2, CASD1, CASKIN2, CASP14, CASP2, CASP3, CASP9, CAT, CATSPERQ, CAV1,
CBARP, CBFA2T2, CBFA2T3, CBFB, CBL, CBR3-AS1, CBS, CBX2, CBX3, CBX3P2, CBX4, CBX5, CBX7, CBX8, CC2D1A, CCDC102A, CCDC106, CCDC107, CCDC112, CCDC116, CCDC124, CCDC137, CCDC18-AS1, CCDC180, CCDC28B,
CCDC42, CCDC47, CCDC57, CCDC71, CCDC74A, CCDC82, CCDC9, CCDC92, CCKBR, CCL14, CCL27, CCL5, CCM2, CCN1, CCND1, CCND2, CCND3, CCNH, CCNI, CCNK, CCNT1, CCNY, CCSAP, CCSER2, CCT4,
CCT6A, CCT6A3P, CD151, CD164, CD19, CD28, CD2BP2, CD37, CD4, CD40LG, CD44, CD52, CD58, CD59, CD63, CD69, CD7, CD79A, CD83, CD9, CD99, CDC26, CDC42, CDC42BPB, CDC42BPG,
CDC73, CDCA4, CDH10, CDH13, CDH24, CDIP1, CDK13, CDK17, CDK19, CDK4, CDK5, CDK5R1, CDK6, CDK9, CDKN1A, CDKN2A, CDKN2AIP, CDKN2C, CDKN2D, CDS1, CDV3, CEACAM1, CEACAM21, CEACAM5, CEACAM6,
CEBPA, CEBPA-DT, CEBPB, CELF2, CELF4, CEMIP, CENPN, CENPQ, CENPU, CENPW, CEP131, CEP19, CEP43, CEP57, CEP63, CEP70, CEP72, CEP78, CEP83, CEP95, CERCAM, CERS5, CERS6, CETN1, CFAP298,
CFAP57, CFAP96, CFD, CH25H, CHAF1A, CHAF1B, CHAMP1, CHCHD1, CHCHD7, CHD1, CHD1L, CHGA, CHI3L1, CHIC2, CHID1, CHKA, CHMP2A, CHMP2B, CHMP4B, CHRAC1, CHRM1, CHRNA7, CHRNB4, CHRND, CHRNG,
CHST12, CHST14, CHST8, CHTF18, CHTOP, CIAO1, CIAPIN1, CIB1, CIC, CIDEA, CIMAP1B, CIPC, CIRBP, CISD3, CKM, CKMT1A, CKMT1B, CKMT2-AS1, CLBA1, CLCF1, CLCN2, CLCN3, CLDN5, CLDN6, CLDN9,
CLEC11A, CLEC16A, CLIP2, CLK2, CLK3, CLLU1, CLP1, CLPTM1, CLPX, CLTC, CLUH, CMAS, CMC2, CMC4, CMIP, CMTR2, CNBP, CNFN, CNGA4, CNN1, CNN2, CNN3, CNNM4, CNOT10, CNOT2,
CNOT3, CNOT4, CNOT6L, CNOT7, CNOT9, CNTN1, CNTNAP2, CNTROB, COA5, COA6, COA8, COG1, COG3, COL1A1, COL2A1, COL4A2, COL6A4P1, COL9A3, COLEC11, COLGALT1, COLGALT2, COMP, COMT, COP1, COPRS,
COPS4, COPS7A, COPS7B, CORO1A, CORO1C, CORO2A, COTL1, COX19, COX5A, COX5B, COXFA4, COXFA4L2, CPAP, CPEB1, CPEB1-AS1, CPEB2-DT, CPLANE2, CPLX1, CPLX2, CPLX3, CPN2, CPOX, CPPED1, CPSF1, CRABP2,
CRAMP1, CRB1, CRCP, CREB1, CREB3L1, CREB3L2, CREBBP, CRIP2, CRNDE, CROCCP2, CRTC2, CRY2, CSAD, CSH1, CSH2, CSHL1, CSK, CSNK1A1, CSNK1E, CSNK1G1, CSNK2A1, CSRNP1, CSTF3, CTBP1, CTBP1-DT,
CTCF, CTCFL, CTDNEP1, CTDP1, CTDSP1, CTDSP2, CTDSPL, CTF1, CTNNB1, CTSC, CTSH, CTTNBP2, CUL1, CUX1, CXCL3, CXCL8, CXXC4, CXXC5, CYB561, CYB561A3, CYB561D1, CYBC1, CYFIP1, CYLD, CYP1B1,
CYP2B6, CYP39A1, CYP46A1, CYP4V2, CYP51A1, CYTH1, CZIB, DAAM2, DAG1, DAGLA, DAP, DAPK1, DARS1, DAZAP1, DBF4, DBNDD1, DBNDD2, DCAF1, DCAF10, DCAF11, DCAF6, DCAF7, DCBLD1, DCBLD2, DCDC1,
DCDC2B, DCHS1, DCP1A, DCPH1, DCTD, DCTN1, DCTN2, DCTN3, DCUN1D2, DCUN1D3, DCXR, DDAH1, DDIT3, DDR1, DDX17, DDX20, DDX42, DDX5, DDX59, DEDD, DEGS1, DEGS2, DENND1A, DENND1B, DENND2C,
DENND4A, DENND6B, DENR, DEPDC4, DEPDC5, DES, DESI1, DET1, DGKH, DGKZ, DHCR24, DHCR7, DHRS13, DHRS2, DHX30, DHX35, DIAPH1, DICER1, DICER1-AS1, DIDO1, DIP2A, DIP2A-IT1, DIPK1A, DIPK2A, DIS3,
DISP2, DKC1, DKFZP434A062, DKK3, DKKL1, DLG4, DLGAP5, DLK1, DLX4, DMAP1, DMKN, DMPK, DMRT1, DMTF1, DMWD, DMXL1, DNAAF1, DNAAF9, DNAH14, DNAJA1, DNAJA2, DNAJB5, DNAJC11, DNAJC16, DNAJC2,
DNAJC21, DNAJC5, DNAJC7, DNALI1, DNM1P41, DNMT3B, DNPEP, DOC2B, DOCK3, DOK1, DOK4, DOLK, DONSON, DOP1A, DOT1L, DPCD, DPEP1, DPF1, DPH1, DPH7, DPM3, DPY19L1, DPYD, DR1, DRAP1,
DRC4, DRD1, DRD4, DSCAM, DSE, DSTYK, DTNB, DTNBP1, DTX2, DUSP13B, DUSP14, DUSP2, DUSP22, DUSP23, DUSP28, DUSP4, DUSP5, DUSP6, DVL1, DYNC1H1, DYNC1LI1, DYNC2H1, DYNC2LI1, DYNLL1, DYNLL2,
DYNLT2, DYNLT4, DYRK1A, DYRK3, DYSF, E2F3, EAPP, EARS2, EBI3, EBNA1BP2, ECI2, EDC4, EDEM1, EDEM2, EEA1, EEF1A1, EEF1AKMT2, EEF2, EEF2K, EEF2KMT, EEIG1, EEPD1, EFCAB13, EFCAB7, EFEMP2,
EFHD2, EFL1, EFNA3, EFR3A, EGFR, EGR1, EGR3, EHBP1, EHBP1L1, EHF, EHMT1, EHMT2, EID2, EIF1B, EIF1B-AS1, EIF2B1, EIF3A, EIF3B, EIF3J, EIF3J-DT, EIF4A3, EIF4E2, EIF4H, EIF5, EIF5A,
ELAPOR2, ELF2, ELK1, ELOF1, ELOVL2, ELOVL2-AS1, ELOVL4, ELP1, ELP2, ELP5, EMD, EME2, EML2, EML4, EMP3, ENDOD1, ENGASE, ENKUR, ENO1, ENO1-AS1, ENOPH1, ENTPD3-AS1, ENTPD4, ENTPD6, ENTR1,
EOLA2, EOLA2-DT, EP300, EP400, EPAS1, EPC1, EPHX1, EPN2, EPO, EPOP, EPRS1, EPS8L1, EPS8L2, EPX, ERBB3, ERBIN, ERC1, ERCC6L2, ERCC6L2-AS1, ERF, ERGIC3, ERI3, ERICH1, ERLIN1, ERMARD,
ERN1, ERRFI1, ERVK13-1, ESPL1, ESRRA, ESYT2, ETFB, ETV2, ETV3, ETV4, EVL, EVX1, EXD3, EXOC3, EXOC3-AS1, EXOC6, EXOSC1, EXTL2, EZH1, EZH2, F3, FAAP100, FAAP20, FABP3, FADD,
FAF1, FAHD2B, FAM131A, FAM131B, FAM162A, FAM168A, FAM168B, FAM174C, FAM178B, FAM20B, FAM221B, FAM234A, FAM3C, FAM41C, FAM47E, FAM76B, FAM78A, FAM78B, FAM86B1, FAM86B2, FAM86C2P, FAM86DP, FAM86EP, FAM86FP, FAM86HP,
FAM86JP, FAM8A1, FAN1, FANCA, FANCB, FANCC, FANCE, FANCI, FANK1, FAP, FAR1, FARP2, FARS2, FAS, FASLG, FASN, FASTKD1, FASTKD3, FBXL13, FBXL17, FBXL20, FBXL4, FBXL6, FBXL9P, FBXO15,
FBXO17, FBXO30, FBXO31, FBXO33, FBXO47, FBXW11, FBXW5, FBXW8, FCER2, FCHSD2, FDX1, FEM1C, FEV, FEZF1, FGD5P1, FGF13, FGF2, FGF22, FGFR3, FGFRL1, FGL1, FH, FHIP1B, FHL3, FIGNL1,
FIZ1, FKBP1A, FKBP1A-SDCBP2, FKBP2, FKBP5, FLJ38576, FLNA, FLOT1, FLT1, FLT3, FMNL1, FMNL3, FMO5, FMOD, FN1, FNDC3A, FNDC4, FNDC5, FNIP1, FNTA, FOS, FOSB, FOSL2, FOXA3, FOXD1,
FOXD2-AS1, FOXF1, FOXH1, FOXI3, FOXJ3, FOXK1, FOXK2, FOXL2NB, FOXM1, FOXP2, FOXP3, FPGT, FPGT-TNNI3K, FRA10AC1, FREM1, FRG1, FRG1BP, FRG1HP, FRG1JP, FRMD6, FRMPD1, FRS3, FSCN3, FST, FSTL1,
FUBP3, FUS, FUT2BP, FUT3, FUT5, FUT6, FXR2, FXYD1, FXYD3, FYCO1, FYN, FYTTD1, FZD5, FZD7, FZD9, FZR1, G6PC1, G6PC3, GABARAP, GABBR1, GABPA, GABPB1, GABPB1-IT1, GABRA2, GABRB3,
GABRD, GADD45B, GAK, GALNT11, GALNT2, GAN, GANAB, GANC, GAPDH, GAREM1, GARRE1, GART, GAS5, GATAD1, GATAD2B, GATD3, GBA1LP, GBE1, GBX2, GCC1, GCG, GCKR, GCLC, GCLM, GCN1,
GCSH, GCSHP5, GDF15, GDNF, GDPGP1, GEMIN7, GET4, GFI1, GFOD1, GFPT1, GGA1, GGA3, GGCT, GGPS1, GGTLC2, GH1, GH2, GID8, GIGYF2, GIPR, GIT1, GJA3, GJB3, GLG1, GLI4,
GLRX3, GLS, GLTP, GLTPD2, GLYAT, GLYCTK, GM2A, GMDS, GMDS-DT, GMEB1, GMEB2, GMIP, GMPR, GNA13, GNA15, GNAQ, GNB1, GNB1L, GNB2, GNB5, GNG5, GNG7, GNL1, GNL2, GNL3,
GNPAT, GNPNAT1, GNS, GOLGA2, GOLGA7, GOT1, GP1BB, GPANK1, GPAT4, GPATCH8, GPHN, GPI, GPR107, GPR132, GPR137, GPR137C, GPR153, GPR155, GPR157, GPR176, GPR18, GPR183, GPR27, GPR37, GPR55,
GPR68, GPR84, GPRC5C, GPS1, GPSM1, GPSM3, GPX2, GPX4, GRAP2, GRB2, GREM2, GRHL1, GRHL3, GRHPR, GRIA2, GRIN1, GRINA, GRK6, GRM8, GRWD1, GSC, GSDMA, GSDMB, GSE1, GSK3A,
GSN, GSPT1, GSTM4, GTF2B, GTF2E2, GTF2F1, GTF2H1, GTF2H4, GTF2H5, GTF2I, GTF2IRD2, GTF2IRD2B, GTPBP1, GTPBP10, GTSF1, GUK1, GXYLT1, H1-6, H3-3A, H3-3B, H3P6, H4C2, H6PD, HABP4, HACD1,
HACD3, HACE1, HADH, HADHA, HADHB, HAMP, HARS1, HARS2, HAUS7, HAX1, HBM, HCFC1, HCFC1R1, HCG25, HCG27, HCN2, HCN3, HCST, HDAC6, HDHD5, HDHD5-AS1, HEBP2, HECA, HECTD1, HECTD2,
HENMT1, HEPACAM, HERC4, HES4, HES6, HEXD, HEXIM1, HEY2, HEYL, HGH1, HGSNAT, HHEX, HIBADH, HIC1, HIC2, HIF1A, HILPDA, HIP1, HIP1R, HIRA, HIVEP1, HIVEP2, HLA-F-AS1, HLCS, HLF,
HM13-AS1, HMG20B, HMGA1, HMGCL, HMGN1, HMGN2, HMOX2, HMSD, HMX3, HNRNPA0, HNRNPA2B1, HNRNPAB, HNRNPD, HNRNPDL, HNRNPF, HNRNPL, HNRNPLL, HNRNPU, HNRNPUL1, HNRNPUL2, HNRNPUL2-BSCL2, HOMER1, HOMER3, HOXA-AS3, HOXA11-AS,
HOXA2, HOXA7, HOXB3, HOXB4, HOXB9, HOXD10, HP, HP1BP3, HPCAL1, HPN, HPRT1, HPSE, HRAS, HRH3, HS6ST1, HSD11B2, HSD17B1, HSD17B4, HSDL1, HSDL2, HSF1, HSF4, HSH2D, HSP90AA1, HSP90AB1,
HSPA1A, HSPA1B, HSPA1L, HSPA4, HSPA8, HSPB1, HSPB6, HSPB9, HSPG2, HSPH1, HTR1D, HTRA3, HTT, HTT-AS, HVCN1, HYAL1, IBA57, ICAM3, ICAM5, ICE2, ID2, IDS, IDUA, IER2, IFIT1,
IFITM1, IFITM4P, IFNAR2, IFNG, IFNGR1, IFNGR2, IFT122, IFT140, IFT25, IFT88, IGF1R, IGF2, IGF2-AS, IGF2BP1, IGF2BP3, IGFBP6, IGFL1, IGFL3, IGHMBP2, IGSF11, IL11RA, IL12RB1, IL13RA1, IL15RA, IL17C,
IL1A, IL1B, IL1RN, IL2, IL2RB, IL3, IL36G, IL4I1, IL4R, IL6, ILF3, ILF3-DT, ILRUN, IMMP2L, IMPACT, IMPDH1, IMPDH2, INAFM1, ING2, ING4, ING5, INHBB, INHBC, INIP, INKA2,
INO80, INO80E, INSIG1, INSIG2, INTS10, INTS4, INTS6, IPPK, IQANK1, IQCC, IQCE, IQSEC1, IQSEC3, IRAG2, IREB2, IRF2, IRF2BP1, IRF2BP2, IRX3, IRX5, ISG20L2, ISL2, ISM1, ISM2, ISY1,
ISY1-RAB43, ISYNA1, ITFG1, ITGA5, ITGAL, ITGAX, ITGB1, ITGB1BP1, ITGB3BP, ITGB4, ITGB8, ITIH2, ITPK1, ITPKA, ITPRID2, IVNS1ABP, IWS1, JAGN1, JARID2, JMJD1C, JMJD1C-AS1, JMJD7, JMJD7-PLA2G4B, JMJD8, JMY,
JOSD1, JPX, JRK, JRKL, JUN, JUNB, JUND, KANSL1, KANSL1-AS1, KAT2A, KAT6B, KAT7, KBTBD2, KBTBD3, KBTBD4, KBTBD6, KCNA1, KCNA7, KCNB1, KCNB2, KCNC3, KCNH2, KCNH3, KCNH4, KCNH5,
KCNH8, KCNIP2, KCNK13, KCNK4, KCNK5, KCNK6, KCNMB4, KCNN1, KCNN2, KCNQ1DN, KCNQ4, KCNQ5, KCNS2, KCTD10, KCTD11, KCTD13, KCTD18, KCTD5, KDELR3, KDM1A, KDM1B, KDM2A, KDM4B, KDM4C, KDM5B,
KDM5C, KDM7A, KDM7A-DT, KEAP1, KHDRBS1, KIAA0040, KIAA0232, KIAA0319L, KIAA0513, KIAA1328, KIF13B, KIF15, KIF18A, KIF1C, KIF22, KIF2A, KIF2C, KIF9-AS1, KIFC1, KIFC3, KISS1, KISS1R, KLC2, KLC3, KLF1,
KLF10, KLF11, KLF13, KLF16, KLF2, KLF3, KLF3-AS1, KLF6, KLHL10, KLHL21, KLHL22, KLHL3, KLHL32, KLHL35, KLHL8, KLK13, KLK3, KMT2B, KMT2C, KMT2E, KPNA1, KPNB1, KRAS, KRCC1, KREMEN2,
KRI1, KRR1, KRT10-AS1, KRT13, KRT14, KRT15, KRT31, KRTDAP, LACTB2-AS1, LAGE3, LAMP1, LAMTOR2, LAP3, LARGE1, LASP1, LCA5L, LCLAT1, LCMT1, LCN2, LCNL1, LCOR, LDLR, LDLRAD3, LEAP2, LEF1,
LEF1-AS1, LENG1, LENG8, LEPROTL1, LGALS7, LGALS7B, LGALS8, LGALS8-AS1, LGR5, LHB, LIAS, LIFR, LIMA1, LIMS2, LIN7B, LINC-PINT, LINC00115, LINC00221, LINC00265, LINC00324, LINC00473, LINC00526, LINC00667, LINC00837, LINC00842,
LINC00910, LINC00933, LINC00963, LINC01003, LINC01101, LINC01124, LINC01128, LINC01144, LINC01191, LINC01220, LINC01530, LINC01547, LINC01569, LINC02026, LINC02908, LIPT1, LIPT2, LITAF, LITATS1, LMAN2L, LMBR1, LMBRD1, LMF1, LMF2, LMNA,
LMNTD2, LMO3, LMO4, LMTK2, LNCOC1, LNP1, LOC100129175, LOC100129620, LOC100132215, LOC100133091, LOC100133315, LOC100272217, LOC100287042, LOC100289230, LOC100289561, LOC100499194, LOC100506100, LOC100506990, LOC100507557, LOC100630923, LOC143666, LOC148709, LOC283922, LOC389247, LOC389705,
LOC400684, LOC440434, LOC554206, LOC642852, LOC643339, LOC646626, LOC646903, LOC652276, LOC728613, LOC728739, LOC729970, LOC91450, LONP2, LONRF2, LPCAT1, LPIN2, LRFN2, LRFN4, LRFN5, LRIG2, LRP10, LRP8, LRRC14, LRRC20, LRRC27,
LRRC32, LRRC37A3, LRRC37A6P, LRRC42, LRRC56, LRRC73, LRRC8B, LRRIQ3, LRWD1, LSM14B, LSM2, LSR, LSS, LTAP1, LTB, LTB4R2, LTBP2, LTBP3, LTBP4, LUC7L, LUC7L3, LURAP1, LUZP6, LY6E, LY6E-DT,
LY75, LY75-CD302, LYN, LYPLA2, LYPLAL1, LYPLAL1-DT, LYRM1, LYRM4, LYRM9, LYSMD2, LYSMD3, LZIC, LZTS2, MACF1, MACIR, MACROH2A1, MAD1L1, MAD2L2, MADD, MAF1, MAFF, MAGEA9, MAK, MAK16, MALAT1,
MALSU1, MALT1, MAMDC4, MAMSTR, MAN1A1, MAN1A2, MAN1B1-DT, MAN1C1, MAN2A1, MAN2A2, MANEAL, MAOB, MAP1LC3B, MAP2K4P1, MAP3K1, MAP3K4, MAP3K6, MAP4, MAP4K1, MAP4K5, MAPK1, MAPK12, MAPK15, MAPK6, MAPK8IP1,
MAPK8IP3, MAPKAPK2, MAPT, MAPT-IT1, MARCHF10, MARCHF5, MARCHF6, MARCHF9, MARK3, MARVELD1, MASTL, MATCAP1, MATN1-AS1, MATR3, MAX, MAZ, MBD3, MBD4, MBD5, MBD6, MBLAC2, MBOAT2, MBOAT7, MC5R, MCF2L2,
MCFD2, MCHR1, MCIDAS, MCM3AP-AS1, MCM8, MCM9, MCMBP, MCRIP1, MCRIP2, MDC1, MDGA2, ME1, MEA1, MEAF6, MECP2, MED10, MED9, MEF2A, MEF2D, MEIS1, MELTF-AS1, MEPCE, METAP1, METTL15, METTL21A,
METTL22, METTL25B, METTL5, METTL9, MEX3A, MEX3B, MFN2, MGLL, MGRN1, MGST2, MGST3, MIA3, MIB1, MIB2, MICA, MICAL1, MICU1, MICU3, MID1, MID2, MIDEAS, MIDN, MIER1, MIF4GD, MIMS1,
MINDY2, MINK1, MIPEP, MIPEPP3, MIR106A, MIR1227, MIR1236, MIR124-3, MIR1244-1, MIR1244-2, MIR1244-3, MIR125A, MIR1260B, MIR1307, MIR132, MIR139, MIR141, MIR153-1, MIR17, MIR17HG, MIR181A2HG, MIR183, MIR18A, MIR18B, MIR19A,
MIR19B1, MIR19B2, MIR200C, MIR20A, MIR20B, MIR210, MIR210HG, MIR212, MIR219A1, MIR22, MIR22HG, MIR2861, MIR3124, MIR3150A, MIR3180-1, MIR3180-2, MIR3180-3, MIR3180-4, MIR3180-5, MIR3188, MIR3190, MIR3191, MIR330, MIR3609, MIR3610
